# Signaling mediated by p38-gamma and p38-delta

Organism: Homo sapiens
Source: Harmonizome dataset PID Pathways
Set type: pathway
Association: protein-pathway associations from curated pathways
Measurement: association by literature curation

Genes (9):
PKN1, MAPK13, MAP3K20, CCND1, MAP2K6, MAPK12, STMN1, MAP2K3, SNTA1

Link: http://public.ndexbio.org/#/network/eef25bf2-6195-11e5-8ac5-06603eb7f303
